microRNA set: GO0007088 regulation of mitosis
Species: Mus musculus
Database: miEAA, miRWalk GO mature

microRNAs (7):
mmu-miR-133a-3p, mmu-miR-301b-3p, mmu-miR-340-5p, mmu-miR-1a-3p, mmu-miR-124-3p, mmu-miR-190a-5p, mmu-miR-181b-5p
